peptidyl-threonine dephosphorylation
Homo sapiens, Gene Ontology annotations

The removal of phosphoric residues from peptidyl-O-phospho-L-threonine to form peptidyl-threonine.

Identifier: GO:0035970
Parent terms: is a protein dephosphorylation
Aspect: biological process
Evidence codes: IDA direct assay; ISS sequence or structural similarity

Genes annotated directly (8):
- PPM1E (protein phosphatase, Mg2+/Mn2+ dependent 1E): involved in, IDA (has input PRKAA1) PMID:20801214
- DUSP1 (dual specificity phosphatase 1): involved in, ISS
- DUSP18 (dual specificity phosphatase 18): involved in, IDA PMID:12591617
- PPM1D (protein phosphatase, Mg2+/Mn2+ dependent 1D): involved in, IDA (has input PRKAA1) PMID:20801214
- DUSP5 (dual specificity phosphatase 5): involved in, IDA PMID:7961985
- PPM1B (protein phosphatase, Mg2+/Mn2+ dependent 1B): involved in, IDA (has input PRKAA1) PMID:20801214
- PPM1G (protein phosphatase, Mg2+/Mn2+ dependent 1G): involved in, IDA (has input PRKAA1) PMID:20801214
- PDP1 (pyruvate dehydrogenase phosphatase catalytic subunit 1): involved in, IDA (has input PRKAA1) PMID:20801214
